Relations of Homo sapiens CCDC3 in curated interaction databases, through Pathway Commons

CCDC3 interacts with MDM2 (BioGRID) [PMID 36396725]; PSMC4 (BioGRID) [PMID 36396725]; TOP3B (BioGRID) [PMID 35748872]; TP53 (BioGRID) [PMID 36396725].